# pericycle, root

Organism: Oryza sativa
Source: Plant Cell Marker DataBase
Tissue: root

Markers, experimental evidence (15):
- LOC4327536 (WAT1-related protein At5g07050): PMID 32943451, 33824350
- LOC4330851 (WAT1-related protein At1g21890): PMID 32943451, 33824350
- LOC4331090 (phosphate transporter PHO1-2-like): PMID 32943451, 33824350
- LOC4333923 (cortical cell-delineating protein): PMID 32943451, 33824350
- LOC4335218 (uncharacterized LOC4335218): PMID 32943451, 33824350
- LOC4337884 (non-specific lipid-transfer protein 4-like): PMID 32943451, 33824350
- LOC4339526 (non-specific lipid-transfer protein 2): PMID 32943451, 33824350
- LOC4341777 (probable allantoate deiminase): PMID 32943451, 33824350
- LOC4341942 (xyloglucan endotransglucosylase protein 7): PMID 32943451, 33824350
- LOC4344018 (uncharacterized protein C24B11.05): PMID 32943451, 33824350
- LOC4346956 (endoribonuclease YBEY, chloroplastic): PMID 32943451, 33824350
- LOC4347963 (peroxidase N): PMID 32943451, 33824350
- LOC4350572 (bidirectional sugar transporter SWEET14-like): PMID 32943451, 33824350
- LOC9271498 (uncharacterized LOC9271498): PMID 32943451, 33824350
- Os07g0511400: PMID 32943451, 33824350

Markers, scrna-seq evidence (1772):
LOC_Os12g35360, LOC_Os03g31679, LOC_Os01g45200, LOC_Os05g15630, LOC4341221, LOC_Os06g05430, LOC_Os05g43252, LOC_Os09g36770, LOC_Os02g07410, LOC_Os03g07570, LOC4327257, LOC_Os04g41500, LOC4324858, LOC_Os02g34510, LOC_Os06g04030, LOC_Os05g02200, LOC_Os02g57180, LOC_Os08g16050, LOC4344169, LOC_Os03g60840, LOC_Os08g04230, LOC_Os08g01760, LOC_Os06g07780, LOC_Os06g05420, LOC_Os07g41694,
LOC4345709, LOC_Os04g53240, LOC_Os06g05930, LOC_Os01g08670, LOC_Os03g04080, LOC_Os07g49390, LOC_Os05g48900, LOC_Os01g34700, LOC107276296, LOC_Os03g14880, LOC_Os01g05090, LOC_Os01g46750, LOC_Os03g17300, LOC_Os04g55410, LOC4345659, LOC_Os08g37432, LOC_Os03g02070, LOC_Os11g41875, LOC_Os06g13080, LOC_Os07g05950, LOC_Os04g52504, LOC_Os01g39000, LOC_Os04g06790, LOC_Os05g11870, LOC_Os09g30300,
LOC_Os05g46720, LOC_Os05g09740, LOC_Os01g32780, LOC_Os07g05870, LOC_Os04g57550, LOC_Os11g05860, LOC_Os08g14570, LOC_Os01g16152, LOC9268154, LOC_Os05g35170, LOC_Os01g10610, LOC_Os05g04510, LOC_Os05g42000, LOC_Os09g23370, LOC_Os10g29502, LOC_Os07g01990, LOC_Os03g60480, LOC_Os04g17100, LOC_Os10g03850, LOC_Os02g02940, LOC_Os11g14220, LOC_Os04g10350, LOC_Os01g62300, LOC_Os07g39510, LOC_Os05g28740,
LOC_Os11g26780, LOC_Os06g40720, Os08g0331000, LOC4330646, LOC_Os05g01290, LOC9267339, LOC_Os09g33950, LOC_Os05g48220, LOC_Os06g13810, LOC_Os07g40910, LOC4345571, LOC_Os08g40140, LOC4340199, LOC_Os06g32990, LOC_Os05g36110, LOC_Os04g17479, LOC_Os06g44250, LOC_Os02g28074, LOC_Os06g47200, LOC_Os09g27960, LOC_Os03g44710, LOC_Os02g04650, LOC_Os07g33300, LOC_Os09g32570, LOC_Os06g20820,
LOC_Os02g47470, LOC_Os03g44010, LOC_Os02g55140, LOC_Os07g38260, LOC4335869, LOC4352660, LOC_Os05g25850, LOC_Os06g02370, LOC_Os04g59150, LOC_Os01g15830, LOC_Os11g30560, LOC_Os04g38390, LOC_Os09g20900, LOC_Os04g37790, LOC_Os08g06280, LOC_Os02g39930, LOC_Os10g28610, LOC_Os05g51160, LOC_Os01g25610, LOC_Os01g73990, LOC4338963, LOC_Os07g09720, LOC_Os10g14011, LOC_Os12g08564, LOC_Os05g47730,
LOC_Os02g56680, LOC_Os03g02780, LOC_Os01g73300, LOC4346120, LOC_Os01g46926, LOC_Os02g57280, LOC_Os03g17350, LOC_Os10g36650, LOC_Os09g25070, LOC_Os10g42830, LOC_Os06g46950, LOC_Os03g05110, LOC_Os12g38270, LOC_Os07g14650, LOC_Os09g37006, LOC_Os06g10030, LOC_Os05g41930, LOC_Os09g28060, LOC_Os03g59320, LOC_Os02g41990, LOC_Os03g51640, LOC_Os10g25830, LOC_Os04g51940, LOC4333872, LOC_Os06g50154,
LOC_Os03g22830, LOC_Os06g10210, LOC4331105, LOC9268322, LOC_Os03g55850, LOC_Os03g55820, LOC_Os08g01220, LOC_Os03g60090, LOC4339530, LOC_Os09g35730, LOC_Os09g28160, LOC_Os02g50290, LOC_Os08g04460, LOC_Os06g16350, LOC_Os06g10020, LOC_Os01g67860, LOC_Os03g57900, LOC_Os05g39350, LOC_Os04g47180, LOC_Os01g15010, LOC_Os01g62420, LOC_Os01g04620, LOC_Os02g53160, LOC_Os06g15360, LOC_Os02g34650,
LOC_Os03g49490, LOC_Os07g12390, LOC_Os02g41580, LOC_Os11g37640, LOC_Os03g16140, LOC_Os03g19890, LOC_Os02g30910, LOC_Os10g21230, LOC_Os01g43895, LOC4336437, LOC_Os03g56190, LOC_Os07g07000, LOC4333246, LOC_Os11g05050, LOC4348266, LOC_Os02g38300, LOC4351810, LOC4335790, LOC_Os05g04380, LOC_Os12g23280, LOC_Os02g31874, LOC4331916, LOC_Os06g50880, LOC_Os01g55780, LOC_Os11g05780,
LOC_Os04g12560, LOC_Os08g16480, LOC_Os03g17520, LOC_Os03g01910, LOC_Os01g02940, LOC_Os05g41620, LOC_Os11g03400, LOC_Os02g35490, LOC_Os01g07970, LOC_Os03g57460, LOC_Os09g12600, LOC_Os01g03650, LOC_Os03g64360, LOC_Os09g26420, LOC_Os03g55720, LOC4325962, LOC_Os09g36990, LOC_Os02g11070, LOC_Os03g63270, LOC_Os01g72130, LOC_Os02g09490, LOC_Os09g20024, LOC_Os06g44210, LOC_Os01g63060, LOC_Os11g28470,
LOC_Os01g57968, LOC_Os06g08090, LOC_Os12g02250, LOC_Os02g02700, LOC_Os07g25002, LOC_Os05g33380, Os03g0852000, LOC_Os09g30490, LOC_Os07g40510, LOC_Os11g07020, LOC_Os03g14570, LOC_Os06g11490, LOC_Os09g38670, LOC4330264, LOC_Os12g06780, LOC_Os06g14780, LOC4347155, LOC_Os01g70020, LOC4337480, LOC_Os11g31090, LOC_Os04g45130, LOC_Os04g06520, LOC_Os08g09300, LOC_Os01g64170, LOC_Os03g19270,
LOC4352843, LOC_Os10g14194, LOC_Os01g68060, LOC_Os05g46840, LOC_Os03g44820, LOC_Os04g42470, LOC_Os06g38320, LOC_Os12g07580, LOC_Os05g03860, LOC_Os11g13410, LOC_Os01g54870, LOC_Os02g55840, LOC_Os12g37910, LOC_Os01g03710, LOC_Os11g12330, LOC_Os03g61200, LOC_Os04g55510, LOC_Os01g43650, LOC_Os11g43320, LOC_Os03g14250, LOC_Os08g35190, LOC_Os08g09240, LOC_Os08g44450, LOC_Os04g20280, LOC_Os09g09650,
LOC_Os03g12230, LOC_Os01g40430, LOC4341497, LOC_Os12g27930, LOC_Os06g36560, LOC_Os07g40870, LOC_Os01g68500, LOC_Os01g40840, LOC_Os02g11830, LOC_Os09g33450, LOC_Os01g54700, LOC_Os07g12340, LOC_Os10g37770, LOC_Os10g26990, LOC_Os07g36600, LOC_Os04g46130, LOC_Os07g40130, LOC_Os02g53330, LOC_Os07g16364, LOC_Os06g39240, LOC_Os05g03190, LOC_Os06g04210, LOC4325142, LOC_Os01g72530, LOC_Os01g52060,
LOC4345582, LOC4339814, LOC_Os02g02600, LOC_Os05g40980, LOC_Os06g34840, LOC_Os03g20180, LOC_Os06g22650, LOC_Os06g12580, LOC_Os05g16670, LOC_Os01g15770, LOC_Os01g15970, LOC_Os08g32850, LOC_Os04g58100, LOC4338169, LOC_Os03g20290, LOC_Os01g59690, LOC_Os02g45240, LOC4331817, LOC_Os06g11260, LOC_Os02g47780, LOC_Os12g20390, LOC4352559, LOC_Os09g08072, LOC_Os08g01390, LOC_Os01g62880,
LOC_Os04g45650, LOC_Os01g03740, LOC_Os05g44300, LOC_Os04g58110, LOC4332956, LOC_Os05g33570, LOC4326792, LOC_Os10g39770, LOC_Os02g31080, LOC_Os02g01360, LOC_Os05g44922, LOC_Os11g44940, LOC_Os01g08660, LOC_Os01g61670, LOC_Os06g02420, LOC_Os02g47010, Os03g0143200, LOC_Os05g06990, LOC_Os03g19900, LOC_Os03g04980, LOC_Os04g36790, LOC_Os01g40200, LOC_Os11g02350, LOC_Os03g07300, LOC_Os01g22249,
LOC_Os03g18740, LOC_Os05g05180, LOC_Os02g01880, LOC_Os06g01770, LOC_Os05g20050, LOC4340424, LOC_Os04g40600, LOC_Os08g10020, LOC_Os09g38110, LOC_Os08g42420, LOC_Os12g32630, LOC_Os07g32570, LOC_Os06g06090, LOC_Os06g50420, LOC_Os05g48590, LOC_Os11g39130, LOC4339780, LOC_Os06g12220, LOC_Os01g49026, LOC_Os03g60340, LOC_Os02g48340, LOC_Os08g34190, LOC_Os02g51414, LOC_Os09g19640, LOC_Os05g34540,
LOC4336317, LOC_Os01g40690, LOC_Os06g17020, LOC4325232, LOC_Os02g11820, LOC_Os03g53360, LOC_Os07g41070, LOC_Os04g45280, LOC_Os01g43540, LOC_Os05g33360, LOC4342251, LOC_Os03g10390, LOC_Os09g29480, LOC4327785, LOC_Os03g19020, LOC_Os07g41280, LOC_Os03g08754, LOC_Os08g27720, LOC_Os02g27480, LOC_Os04g09570, LOC_Os02g08480, LOC_Os06g50330, LOC_Os07g44350, LOC_Os03g47280, LOC_Os04g33590,
LOC_Os08g01290, LOC_Os06g05480, LOC4351341, LOC_Os04g12580, LOC_Os09g25290, LOC_Os05g20100, LOC_Os12g38000, LOC_Os04g55850, LOC4339595, LOC_Os01g41220, LOC4333381, LOC_Os08g04180, LOC_Os06g41770, LOC_Os01g70190, LOC_Os12g36830, LOC_Os03g27310, LOC_Os02g38980, LOC_Os10g41200, LOC_Os02g27030, LOC_Os01g03390, LOC_Os10g41230, LOC_Os01g47780, LOC_Os10g42190, LOC_Os12g04150, LOC_Os01g41200,
LOC_Os10g42250, LOC_Os06g11450, LOC_Os06g49030, LOC_Os06g49320, LOC4336625, LOC_Os09g12570, LOC_Os07g09970, LOC_Os01g40260, LOC_Os01g53920, LOC_Os08g13930, LOC4331942, LOC_Os12g16350, LOC_Os03g53150, LOC_Os11g40070, LOC_Os02g38210, LOC_Os02g55870, LOC_Os08g30770, LOC_Os07g08030, LOC_Os05g09580, LOC_Os03g53280, LOC_Os02g45820, LOC_Os01g55830, LOC_Os01g18120, LOC9270027, LOC_Os05g22670,
LOC_Os03g57970, LOC_Os01g41730, LOC_Os03g19436, LOC_Os02g03100, LOC4329444, LOC_Os06g49890, LOC4336475, LOC_Os08g13280, LOC_Os02g43360, LOC_Os10g42710, LOC_Os03g13050, LOC_Os01g42880, LOC4344608, LOC4330288, LOC_Os01g45380, LOC4338495, Os01g0978500, LOC_Os11g11390, LOC_Os05g23620, LOC_Os08g02420, LOC_Os01g70820, LOC_Os03g01490, LOC_Os01g09030, LOC_Os09g38500, LOC_Os02g54080,
LOC_Os09g20660, LOC_Os01g64790, LOC_Os03g21230, LOC_Os06g03514, LOC_Os02g44940, LOC_Os05g24780, LOC_Os08g41440, LOC9267512, LOC_Os10g39660, LOC_Os01g58220, LOC4331629, LOC4351103, LOC_Os01g47070, LOC_Os03g60560, LOC4342138, LOC_Os05g12481, LOC4329840, LOC_Os01g58310, LOC_Os12g44020, LOC_Os09g08430, LOC_Os02g52670, LOC_Os03g62430, LOC_Os06g50230, LOC_Os03g05290, LOC_Os01g66520,
LOC_Os04g55920, LOC_Os06g04650, LOC_Os02g31100, LOC_Os11g41150, LOC_Os02g37320, LOC_Os05g11120, LOC_Os04g33390, LOC_Os05g48690, LOC_Os01g70100, LOC_Os06g39912, LOC4340618, LOC4347807, LOC_Os01g66270, LOC_Os01g09770, LOC_Os02g44500, LOC_Os08g43270, LOC_Os01g32660, LOC_Os01g04814, LOC_Os03g01740, LOC_Os06g40120, LOC_Os08g39450, LOC4338105, LOC_Os11g24070, LOC4341205, LOC_Os11g35360,
LOC4330188, LOC_Os04g52670, LOC_Os02g19770, LOC_Os12g42980, LOC_Os02g10290, LOC_Os06g13940, LOC_Os09g16760, LOC4341549, LOC_Os02g43660, LOC_Os12g39310, LOC4324798, LOC_Os04g30760, LOC4339886, LOC_Os07g04950, LOC4339579, LOC_Os04g32020, LOC_Os01g64520, LOC_Os03g21550, LOC4337428, LOC_Os05g46460, LOC4347161, LOC_Os03g12110, LOC_Os09g32274, LOC4324302, LOC_Os03g55070,
LOC_Os03g53650, LOC_Os03g14980, LOC_Os02g09610, LOC_Os04g08280, LOC_Os01g22520, LOC_Os04g16970, LOC_Os02g14780, LOC_Os08g40420, LOC4331796, LOC_Os09g10720, LOC_Os01g50160, LOC_Os02g03010, LOC_Os10g37670, LOC_Os01g16146, LOC_Os07g43970, LOC4324293, LOC9269252, LOC_Os09g15330, LOC_Os01g72430, LOC_Os07g04930, LOC_Os05g46340, LOC4332736, LOC_Os06g48200, Os12g0424180, LOC4347144,
LOC_Os05g32310, LOC_Os09g32952, LOC_Os02g47670, LOC_Os03g20670, LOC_Os12g32580, LOC_Os06g05120, LOC_Os06g09600, LOC_Os01g62190, LOC_Os07g01660, LOC_Os10g06720, LOC_Os10g40590, LOC4329525, LOC_Os06g44034, LOC_Os07g03319, LOC_Os05g41990, LOC_Os02g19140, LOC_Os01g70140, LOC_Os01g73970, LOC4348848, LOC_Os02g05500, LOC_Os10g26150, LOC_Os09g10274, LOC4337340, LOC_Os06g12560, LOC4336753,
LOC4351675, LOC_Os02g10200, LOC_Os02g07110, Os11g0291450, LOC_Os09g17740, LOC_Os08g43300, LOC4334039, LOC_Os09g33780, LOC_Os08g04390, LOC_Os11g10480, LOC_Os05g04620, LOC_Os01g48960, LOC4327169, LOC_Os03g61960, LOC_Os03g25070, LOC_Os03g42050, LOC_Os03g16700, LOC9270267, LOC_Os03g16860, LOC_Os03g15530, LOC_Os02g43830, LOC_Os04g38900, LOC_Os03g36750, LOC_Os10g28080, LOC112936035,
LOC_Os03g15720, LOC4331375, LOC_Os05g10620, LOC_Os03g62090, LOC_Os11g38790, LOC_Os03g25400, LOC_Os01g45190, Os02g0104150, LOC_Os01g43050, LOC_Os09g23160, LOC4331688, LOC4346318, LOC_Os10g14180, LOC_Os03g15460, LOC_Os10g42840, LOC4350710, LOC_Os04g55159, LOC_Os01g53079, LOC_Os05g27780, LOC_Os01g09760, LOC_Os09g28910, LOC_Os02g38920, LOC_Os01g47330, LOC_Os01g47760, LOC_Os01g43480,
LOC_Os02g30410, LOC_Os02g44100, LOC4336695, LOC_Os03g46660, LOC4335955, LOC_Os11g44310, LOC4344264, LOC_Os02g07690, LOC107277382, LOC_Os02g43930, LOC_Os10g43060, LOC_Os02g32250, LOC_Os05g46360, LOC_Os11g33030, LOC_Os01g21180, LOC_Os03g17700, LOC_Os01g68950, LOC_Os02g42290, LOC_Os06g05880, LOC_Os04g35540, LOC_Os10g39920, LOC4341965, LOC_Os05g10650, LOC_Os02g24190, LOC_Os01g57960,
LOC_Os01g36240, LOC_Os03g60570, LOC_Os05g15770, LOC_Os08g32170, LOC_Os03g22060, LOC_Os11g03380, LOC_Os02g07260, LOC_Os02g50210, LOC_Os05g04170, LOC_Os09g20220, LOC_Os01g62260, LOC_Os12g28590, LOC_Os03g02680, LOC_Os10g40570, LOC4338667, LOC4347103, LOC_Os03g01150, LOC_Os03g10640, LOC_Os03g08470, LOC_Os01g43080, LOC_Os04g45070, LOC_Os06g08400, LOC4330076, LOC_Os04g13210, LOC_Os10g20250,
LOC_Os03g46180, LOC_Os04g48380, LOC_Os03g09280, LOC_Os09g31090, LOC_Os01g25540, LOC_Os07g02350, LOC4330457, LOC_Os03g20600, LOC_Os04g54810, LOC_Os11g36340, LOC_Os02g51790, LOC4334468, LOC_Os02g40500, LOC_Os03g47740, LOC_Os02g26810, LOC_Os01g69870, LOC_Os05g01090, LOC_Os12g33289, LOC_Os07g07470, LOC4343427, LOC_Os06g12020, LOC_Os06g40650, LOC_Os05g38640, LOC_Os02g48770, LOC_Os01g57740,
LOC_Os07g12200, LOC_Os02g55980, LOC_Os11g04104, LOC_Os11g07916, LOC_Os01g37910, LOC_Os03g32314, LOC_Os05g39730, LOC_Os04g57370, LOC_Os06g04889, LOC_Os05g46450, LOC_Os01g13030, LOC_Os01g47730, LOC_Os12g44000, LOC_Os04g51580, LOC_Os11g31940, LOC_Os06g10520, LOC_Os01g57110, LOC_Os05g49140, LOC4350537, LOC_Os03g19010, LOC_Os07g39880, LOC_Os01g67090, LOC_Os11g42989, LOC_Os01g42430, LOC4329093,
LOC_Os06g05010, LOC_Os05g39720, LOC_Os08g43490, LOC4349237, LOC_Os03g15080, LOC_Os10g38140, LOC_Os06g24870, LOC_Os02g48980, LOC_Os06g40360, LOC_Os07g40860, LOC_Os02g04130, LOC_Os01g66150, LOC4333905, LOC_Os03g40180, LOC_Os12g34010, LOC_Os03g21940, LOC_Os01g62290, LOC4348007, LOC_Os02g34250, LOC_Os01g52110, LOC4332646, LOC_Os09g04800, LOC_Os05g28520, LOC_Os03g16800, LOC_Os09g26700,
LOC_Os11g14190, LOC_Os08g33810, LOC4340653, LOC_Os03g43720, LOC_Os12g41800, LOC_Os02g09780, LOC_Os02g50710, LOC_Os02g56560, LOC_Os01g61160, LOC_Os10g21266, LOC_Os07g40630, LOC4345787, LOC_Os01g31360, LOC_Os06g50040, LOC_Os07g12730, LOC_Os07g23640, LOC_Os12g21710, LOC_Os08g40200, LOC_Os02g01960, LOC_Os01g22630, LOC_Os10g31320, LOC_Os08g43334, LOC_Os07g07320, LOC_Os07g17400, LOC4349145,
LOC_Os03g29250, LOC_Os01g38530, LOC_Os01g03750, LOC_Os01g12190, LOC_Os03g21380, LOC4351717, LOC_Os08g29520, LOC_Os06g40060, LOC_Os07g07920, LOC_Os03g18220, LOC4328221, LOC_Os03g21040, LOC_Os11g08100, LOC_Os05g06770, LOC_Os07g19190, LOC_Os01g15900, LOC_Os01g61880, LOC_Os03g62490, LOC_Os03g31170, LOC_Os06g39470, LOC4332996, LOC4348588, LOC_Os12g11830, LOC_Os01g19820, LOC_Os07g36570,
LOC4347853, LOC_Os04g43760, LOC4344766, LOC_Os03g60260, LOC_Os02g10070, LOC_Os08g04310, LOC_Os07g40290, LOC4343768, LOC_Os09g30140, LOC_Os07g48830, LOC_Os08g37950, LOC_Os01g37980, LOC_Os03g45390, LOC_Os06g02240, LOC_Os08g42570, LOC_Os07g05880, LOC9270576, LOC_Os05g46620, LOC4346888, LOC_Os07g37650, LOC_Os06g03580, LOC_Os04g57020, LOC_Os07g07930, LOC_Os06g14370, LOC_Os05g36270,
LOC_Os06g47850, LOC_Os02g02410, LOC_Os08g14490, LOC_Os12g36640, LOC_Os01g64250, LOC_Os04g26910, LOC_Os01g67190, LOC_Os07g47510, LOC4352201, LOC_Os11g26790, LOC_Os03g50490, LOC_Os07g38840, LOC_Os05g41110, LOC_Os02g45930, LOC_Os07g08790, LOC_Os03g59170, LOC_Os06g05510, LOC4330168, LOC_Os01g06220, LOC_Os01g10580, LOC_Os01g45700, LOC_Os07g09010, LOC_Os02g36974, ITPK3, LOC_Os05g41610,
LOC_Os05g02780, LOC_Os07g13260, LOC9269366, LOC_Os12g43510, LOC_Os08g10450, LOC_Os09g39550, LOC4333538, LOC_Os08g06140, LOC_Os04g38950, LOC4324341, LOC_Os08g28730, LOC_Os03g40270, LOC_Os06g03640, LOC_Os06g07580, LOC_Os06g43860, LOC_Os09g20000, LOC_Os01g43844, LOC_Os04g47250, LOC_Os11g41140, LOC_Os11g31950, LOC4327179, LOC4343843, LOC_Os05g41240, LOC4351779, LOC_Os09g38740,
Os09g0483400, LOC_Os05g49430, LOC_Os06g02144, LOC_Os07g44890, LOC_Os02g10310, LOC_Os08g03640, LOC_Os03g20210, LOC_Os03g19380, LOC_Os12g06870, LOC_Os12g44150, LOC_Os04g52684, LOC_Os09g25320, LOC_Os08g34580, LOC_Os02g30460, LOC_Os05g08900, LOC_Os05g49170, LOC4344496, LOC_Os04g16450, LOC_Os06g45820, LOC_Os01g52920, LOC_Os09g28510, LOC_Os08g04800, LOC_Os03g50510, LOC_Os03g61150, LOC_Os10g35820,
LOC_Os01g21160, LOC_Os04g50120, LOC_Os01g51290, LOC_Os11g37210, LOC_Os01g47262, LOC_Os12g34054, LOC_Os05g49890, LOC_Os10g35920, LOC4335647, LOC_Os02g44220, LOC4344493, LOC4330485, LOC_Os01g60410, LOC_Os01g56420, LOC_Os02g53750, LOC_Os08g22200, LOC_Os05g48630, LOC_Os10g37240, LOC_Os12g16720, LOC_Os09g23660, LOC_Os03g11290, LOC_Os03g58040, LOC_Os03g11360, LOC_Os07g07860, LOC4325138,
LOC_Os11g37900, Os07g0571300, LOC4334062, LOC4329322, LOC_Os02g56014, LOC107276084, LOC_Os05g11140, LOC_Os01g57470, LOC_Os05g42424, LOC4327339, LOC_Os04g33110, LOC4351742, LOC_Os06g06160, LOC4328745, LOC_Os12g02310, LOC_Os06g46330, LOC_Os07g46340, LOC_Os02g31030, LOC_Os01g40470, LOC_Os11g42500, LOC_Os04g47970, LOC_Os02g11859, LOC4327351, LOC_Os05g37460, LOC_Os01g72080,
LOC_Os02g30320, LOC_Os01g31690, LOC_Os07g07790, LOC_Os03g03290, LOC_Os08g24790, LOC_Os06g05440, LOC_Os01g57420, LOC_Os07g49270, LOC_Os08g43550, LOC_Os08g06010, LOC_Os02g41590, LOC_Os02g10500, LOC_Os04g45980, LOC_Os06g45300, LOC_Os02g02340, LOC_Os04g34140, LOC_Os08g29590, LOC_Os03g52490, LOC_Os02g52480, LOC_Os05g41550, LOC_Os06g19730, LOC4330753, LOC_Os02g49670, LOC_Os01g56080, LOC4339991,
LOC_Os08g38880, LOC4333833, LOC_Os12g17310, LOC_Os12g25660, LOC_Os06g07600, LOC_Os02g57250, LOC_Os05g02740, LOC4340245, LOC_Os01g62850, LOC_Os05g07090, LOC_Os05g27340, LOC4345109, LOC_Os06g13870, LOC_Os08g41290, LOC128684019, LOC_Os01g25560, LOC_Os02g21040, LOC_Os03g58630, LOC_Os01g05630, LOC_Os07g41460, LOC_Os05g35260, LOC4349070, LOC_Os02g42440, LOC4334429, LOC_Os03g63770,
LOC4348847, LOC_Os09g31260, LOC_Os11g30360, LOC_Os04g42920, LOC4332200, LOC_Os07g13270, LOC_Os12g24490, LOC_Os04g21950, LOC_Os01g04450, LOC_Os02g10480, LOC_Os01g50960, LOC_Os05g04330, LOC_Os06g04990, LOC_Os06g17440, LOC_Os01g71010, LOC4349933, LOC_Os03g09220, LOC_Os02g10920, LOC_Os01g48370, LOC_Os01g51120, LOC_Os12g02040, LOC_Os01g09550, LOC_Os02g35130, LOC_Os01g61080, LOC_Os11g35020,
LOC4352002, LOC_Os07g03580, LOC_Os03g59180, LOC_Os07g30020, LOC_Os05g23850, LOC_Os01g67950, LOC_Os05g04630, LOC4333944, LOC_Os04g31710, LOC_Os08g02340, LOC4336088, LOC_Os07g47210, LOC_Os08g19670, LOC4352706, LOC_Os01g14670, LOC_Os02g37020, LOC_Os01g65520, LOC_Os11g47760, LOC_Os01g53260, LOC_Os01g47620, LOC4349160, LOC_Os04g52700, LOC_Os01g34480, LOC_Os06g44310, LOC_Os06g51480,
LOC_Os09g38020, LOC_Os01g65780, LOC_Os06g22870, LOC4325632, LOC4335682, LOC_Os08g36630, LOC_Os06g49780, LOC_Os03g19680, LOC_Os07g48570, LOC_Os02g09480, LOC_Os01g54960, LOC_Os12g08260, LOC4347854, LOC_Os05g08420, LOC_Os07g44790, LOC_Os01g03760, LOC_Os09g20579, LOC_Os12g05110, LOC_Os04g49370, LOC_Os05g34260, LOC_Os04g44530, LOC_Os09g32960, LOC_Os06g05860, LOC_Os11g30760, LOC_Os08g34150,
LOC_Os03g45220, LOC_Os08g38900, LOC_Os10g37500, LOC_Os06g43620, LOC_Os03g02040, LOC_Os07g45060, LOC_Os03g13140, LOC_Os02g47180, LOC4346157, LOC_Os01g05670, LOC_Os12g01560, LOC_Os08g25720, LOC4349927, LOC_Os02g50810, LOC_Os06g41010, LOC_Os03g14990, LOC_Os06g15760, LOC_Os03g06240, LOC_Os02g56250, LOC_Os04g58970, LOC_Os01g43420, LOC4346228, LOC_Os01g71280, LOC_Os07g36500, LOC_Os10g30580,
LOC_Os01g06590, LOC_Os02g45760, LOC_Os03g02514, LOC_Os09g00999, LOC_Os07g32230, LOC_Os01g11054, LOC_Os10g36200, LOC_Os01g05490, LOC_Os07g04530, LOC_Os09g33800, LOC_Os04g52600, LOC_Os03g08500, LOC4336076, LOC_Os03g03590, LOC_Os01g04330, LOC_Os10g32680, LOC_Os12g13674, LOC4338463, LOC_Os04g33440, LOC_Os07g35380, LOC_Os09g30350, LOC_Os08g06480, LOC_Os10g37570, LOC_Os01g50910, LOC_Os03g57980,
LOC_Os05g39960, LOC4346490, LOC_Os04g56590, LOC_Os11g16310, LOC_Os04g33050, LOC_Os07g33780, LOC_Os05g33100, LOC_Os01g08410, LOC_Os03g59360, Os02g0690000, LOC4339868, LOC_Os03g17690, LOC_Os12g34062, LOC_Os05g44270, LOC_Os03g17020, LOC_Os09g29980, LOC_Os07g08190, LOC_Os01g09300, LOC_Os11g13880, LOC_Os01g02300, LOC_Os05g05660, LOC_Os04g38870, LOC_Os03g60870, LOC_Os01g55270, LOC_Os02g33070,
LOC4341121, LOC_Os03g09880, LOC_Os07g40320, LOC_Os12g02030, LOC_Os05g28960, LOC_Os04g54870, LOC_Os05g51670, LOC_Os02g05480, LOC_Os05g41030, LOC4333930, LOC_Os02g07760, LOC_Os04g37904, LOC_Os03g14170, LOC_Os02g21660, LOC_Os12g03740, LOC_Os03g53270, LOC_Os02g07490, LOC_Os04g41470, LOC_Os05g04700, LOC_Os05g09440, LOC_Os04g10000, LOC_Os07g40850, LOC4329847, LOC4341897, LOC_Os03g03034,
LOC_Os02g04120, LOC_Os03g06390, LOC_Os11g04210, LOC4345775, LOC_Os07g03600, LOC9268919, LOC_Os05g07940, LOC_Os06g03660, LOC_Os05g32630, LOC_Os04g59450, LOC_Os11g07670, LOC_Os03g38790, LOC_Os10g34480, LOC_Os08g03579, LOC9271771, LOC_Os03g25390, LOC_Os09g39410, LOC4332775, LOC_Os09g26960, LOC_Os08g02230, LOC_Os03g48390, LOC_Os09g17146, LOC_Os11g02300, LOC_Os09g07764, LOC_Os07g38170,
LOC_Os12g33020, LOC_Os04g37550, LOC_Os03g25790, LOC_Os06g39520, LOC_Os04g14790, LOC_Os01g12080, LOC_Os04g02820, LOC_Os09g24710, LOC_Os04g33920, LOC_Os02g04160, LOC_Os11g37890, LOC_Os11g35330, LOC_Os07g36080, LOC_Os03g10870, LOC_Os02g39180, LOC_Os01g58335, LOC_Os02g51930, LOC_Os09g38910, LOC_Os09g02700, LOC_Os06g02130, LOC_Os07g46852, LOC_Os01g22010, LOC4325218, LOC_Os06g04390, LOC_Os03g55776,
LOC_Os02g50860, LOC_Os02g57510, LOC_Os03g10210, LOC_Os05g10210, Os04g0343050, LOC_Os01g59440, LOC_Os08g38910, LOC_Os05g45020, LOC_Os03g48480, LOC_Os04g54430, LOC_Os02g43850, LOC_Os07g36210, LOC_Os04g58280, LOC_Os03g44620, LOC_Os12g02370, LOC_Os03g15590, LOC_Os09g38040, LOC_Os03g30430, LOC_Os06g10160, LOC_Os01g61680, LOC4332764, LOC_Os02g16620, LOC_Os03g53660, LOC_Os11g04880, LOC_Os04g23580,
LOC_Os10g33170, LOC_Os03g53200, LOC_Os03g14590, LOC_Os03g52370, LOC_Os02g45344, LOC_Os07g09600, LOC_Os03g11560, LOC_Os10g37400, LOC_Os06g40630, LOC_Os05g39580, LOC_Os09g38070, LOC4331328, LOC_Os05g36320, LOC4336810, Os05g0439100, LOC_Os03g18030, LOC_Os07g23570, LOC_Os05g51140, LOC_Os03g46390, LOC_Os06g06030, LOC_Os04g52130, LOC_Os01g59680, LOC_Os10g38780, LOC_Os03g12510, LOC4347336,
LOC4337908, LOC_Os09g36120, LOC_Os02g51500, LOC_Os10g31780, LOC_Os03g07170, LOC_Os07g19530, LOC_Os07g06830, LOC_Os10g06690, LOC_Os08g06540, LOC_Os03g10920, LOC4345636, LOC_Os01g49920, LOC_Os05g38350, LOC_Os11g02080, LOC_Os04g29030, LOC_Os10g05970, LOC_Os01g53420, LOC_Os03g16690, LOC4328780, LOC4324809, LOC_Os12g40180, LOC_Os07g47670, LOC_Os03g54050, LOC_Os01g46980, LOC_Os01g14440,
LOC_Os03g24890, LOC4344009, LOC_Os04g58190, LOC_Os06g13100, LOC_Os06g10890, LOC_Os05g51420, LOC_Os01g13660, LOC_Os09g25310, LOC_Os07g44330, LOC_Os01g37200, LOC_Os03g26910, LOC_Os02g37590, LOC4345876, LOC_Os02g10050, LOC_Os02g38490, LOC_Os02g07980, LOC_Os07g34940, LOC_Os03g21030, LOC_Os03g29460, LOC4335957, LOC4341279, LOC_Os01g71090, LOC_Os01g46380, LOC_Os03g60350, LOC_Os01g70960,
LOC_Os10g42540, LOC_Os08g37444, LOC_Os06g05520, LOC4343451, LOC_Os06g45090, LOC_Os05g37970, LOC_Os03g56860, LOC_Os01g01450, LOC_Os07g04960, LOC_Os03g52690, LOC4328616, LOC_Os01g50040, LOC_Os02g54990, LOC4347912, LOC_Os06g39270, LOC_Os06g48750, LOC_Os01g16890, LOC_Os02g08364, LOC_Os10g21352, LOC_Os03g48810, LOC_Os02g09810, LOC_Os07g48510, LOC_Os02g50570, LOC_Os09g20260, LOC_Os03g56944,
LOC_Os03g10510, LOC_Os04g54800, LOC_Os04g47310, LOC_Os01g45250, LOC_Os01g37770, LOC_Os02g32970, LOC_Os01g01660, LOC4349781, LOC_Os01g48190, LOC_Os01g69950, LOC_Os02g50790, LOC_Os05g05230, LOC4351726, LOC_Os01g14610, LOC4330497, LOC_Os04g31010, LOC_Os06g33180, LOC_Os04g50970, LOC_Os05g47960, LOC_Os03g22020, LOC_Os02g16000, LOC_Os10g33660, LOC_Os08g40790, LOC_Os11g18947, LOC_Os05g49080,
LOC4349293, LOC_Os02g54160, LOC_Os04g08415, LOC_Os04g02050, LOC_Os05g27950, LOC_Os08g02540, LOC_Os04g48840, LOC_Os01g61940, LOC_Os04g43650, LOC4344008, LOC4328767, LOC_Os12g14070, LOC_Os10g17454, LOC_Os05g07050, LOC_Os02g37830, LOC_Os04g38610, LOC_Os02g33550, LOC4352643, LOC_Os10g33855, LOC_Os06g47800, LOC_Os01g04800, LOC_Os03g32580, LOC4325063, LOC_Os05g14180, LOC_Os05g09500,
LOC_Os03g63860, LOC_Os02g20850, LOC4336435, LOC_Os06g43850, LOC9272450, LOC_Os03g48180, LOC_Os04g16722, LOC_Os07g42890, LOC4339187, LOC_Os12g34874, LOC_Os06g05080, LOC9270777, LOC_Os02g01510, LOC_Os01g40070, LOC_Os05g30500, LOC_Os01g43410, LOC_Os11g02440, LOC_Os11g10100, LOC_Os08g25010, LOC_Os07g32380, LOC_Os05g49420, LOC_Os05g02140, LOC_Os02g12480, LOC_Os01g55340, LOC_Os06g34450,
LOC4326042, LOC_Os02g42640, LOC_Os10g28350, LOC_Os05g27520, LOC_Os10g26680, LOC4344931, LOC_Os04g53680, LOC_Os01g32080, LOC_Os12g41500, LOC_Os06g40415, LOC_Os03g28080, LOC_Os03g08230, LOC_Os05g05830, LOC4346121, LOC_Os09g01000, LOC_Os01g03914, LOC_Os02g21280, LOC_Os06g04020, LOC_Os06g01210, LOC_Os08g33710, LOC_Os01g70180, LOC4333926, LOC_Os02g43700, LOC_Os02g44820, LOC_Os07g44200,
LOC_Os04g40730, LOC4343959, LOC_Os06g37140, LOC4339472, LOC_Os01g45274, LOC_Os03g49150, Os03g0285300, LOC_Os02g48110, LOC_Os06g50950, LOC4331443, LOC4325141, LOC_Os08g30730, LOC_Os03g25270, LOC_Os01g51630, LOC_Os12g29400, LOC_Os05g46500, LOC_Os09g06770, LOC_Os03g61680, LOC_Os07g09060, LOC_Os02g05199, LOC_Os11g40140, LOC_Os02g05930, LOC_Os03g20949, LOC_Os09g20480, LOC_Os05g36100,
LOC_Os04g55970, Os12g0490050, LOC4326823, LOC_Os10g42420, LOC4346069, LOC4344871, LOC4347362, LOC4328407, LOC_Os12g18860, LOC_Os01g57840, LOC_Os09g35780, LOC_Os01g15320, LOC_Os05g50560, LOC_Os03g21640, LOC_Os10g02630, LOC_Os03g63020, LOC_Os09g37720, LOC_Os08g06210, LOC_Os04g45140, Os06g0327400, LOC_Os02g12870, LOC_Os08g03880, LOC_Os03g57530, LOC_Os01g38510, LOC_Os08g44770,
LOC_Os02g30180, LOC_Os05g03960, LOC_Os01g01700, LOC_Os07g14150, LOC_Os10g36703, LOC_Os01g42470, LOC4336704, LOC_Os02g42314, LOC_Os03g22340, LOC_Os01g58140, LOC_Os03g61490, LOC_Os06g48160, LOC_Os01g72900, LOC4324094, LOC_Os05g06760, LOC_Os01g12100, LOC4348088, LOC_Os09g29960, LOC_Os04g56730, LOC_Os08g27850, LOC_Os01g69920, LOC_Os04g45970, LOC_Os01g45070, LOC_Os01g18080, LOC_Os08g31090,
LOC_Os05g04490, LOC_Os06g11290, LOC_Os11g03370, LOC_Os03g10755, LOC_Os02g56530, LOC_Os12g31780, LOC_Os03g11320, LOC_Os03g27800, LOC_Os01g56570, LOC4342464, LOC_Os04g31340, LOC_Os04g34170, LOC_Os08g45220, LOC_Os08g06100, LOC_Os07g38130, LOC_Os04g52180, LOC_Os02g55600, LOC4340559, LOC_Os01g60309, LOC4332134, LOC_Os05g51710, LOC_Os01g13770, LOC_Os08g33440, LOC4335724, LOC4351500,
LOC_Os04g48160, LOC_Os01g13200, LOC107275814, LOC_Os03g18910, LOC_Os07g43730, LOC_Os12g06490, LOC_Os06g20340, LOC_Os04g23140, LOC_Os11g26760, LOC_Os06g05000, LOC_Os07g06590, LOC_Os02g13100, LOC_Os02g45810, LOC_Os03g04750, LOC4339136, LOC_Os01g68589, LOC4336685, Os03g0401951, LOC4326721, LOC_Os01g08760, LOC_Os02g02890, LOC_Os12g02300, LOC_Os02g39630, LOC_Os05g27730, LOC_Os01g16960,
LOC_Os08g08190, LOC_Os04g37430, LOC_Os10g36000, LOC_Os03g08020, LOC112936013, LOC_Os03g11550, LOC_Os03g60740, LOC_Os02g50350, LOC_Os01g02290, LOC_Os12g41250, LOC_Os11g03060, LOC_Os02g30810, LOC_Os10g13914, LOC_Os02g02780, LOC4330750, LOC_Os04g52450, LOC_Os01g42380, LOC4338155, LOC_Os07g39470, LOC_Os11g06720, LOC_Os07g43940, LOC_Os09g22440, LOC_Os02g43690, LOC_Os07g34020, LOC_Os02g52410,
LOC_Os02g48710, LOC_Os11g41990, LOC_Os02g52000, LOC_Os09g19750, LOC4351085, LOC_Os10g32520, LOC_Os02g33820, LOC_Os01g67560, Os12g0524750, LOC_Os12g18110, LOC_Os11g37230, LOC4344937, LOC_Os02g43770, LOC_Os06g41120, LOC_Os03g64320, LOC_Os02g32580, LOC_Os03g52380, LOC_Os07g08410, LOC_Os03g22460, LOC_Os02g17640, LOC_Os01g11414, Os07g0115500, LOC_Os05g23130, LOC_Os11g33120, LOC_Os09g07920,
LOC4342656, LOC4347321, LOC_Os03g08600, LOC_Os03g09080, LOC_Os03g03164, LOC_Os08g31580, LOC_Os08g37300, LOC_Os06g48040, LOC_Os03g46150, LOC_Os07g32800, LOC_Os07g41410, LOC_Os08g42370, LOC_Os05g51000, LOC_Os01g14850, LOC_Os07g46160, LOC_Os11g07680, LOC_Os01g38480, LOC_Os04g48050, LOC_Os07g06620, LOC_Os03g63450, LOC_Os07g07440, LOC_Os11g47580, LOC_Os10g17260, LOC_Os02g43090, LOC_Os07g33660,
LOC_Os02g32590, LOC_Os02g05710, LOC_Os04g48130, LOC_Os07g35690, LOC4330293, LOC4350977, LOC4348543, LOC_Os12g10720, LOC_Os07g35740, LOC_Os01g04050, LOC_Os07g43290, LOC_Os03g07530, LOC_Os05g45840, LOC_Os02g10720, LOC4332069, LOC9271160, LOC_Os12g37900, LOC_Os09g38370, LOC_Os01g58024, LOC_Os03g58110, LOC_Os01g68770, LOC_Os03g52390, LOC_Os01g34390, LOC_Os04g37490, LOC_Os01g44960,
LOC_Os12g15680, LOC_Os05g48980, LOC_Os03g61360, LOC_Os07g01020, LOC4351184, LOC_Os08g40180, LOC_Os07g40890, LOC_Os07g43770, LOC_Os09g34860, LOC_Os09g26170, LOC_Os05g01710, LOC_Os02g01810, LOC_Os01g24070, LOC_Os03g02560, LOC_Os09g36440, LOC_Os02g02840, LOC4325859, LOC_Os05g41450, LOC_Os12g05440, LOC_Os04g37880, LOC_Os06g22919, LOC_Os10g21810, LOC_Os08g44850, LOC_Os05g41220, LOC_Os10g32920,
LOC_Os01g56890, LOC_Os08g32970, LOC_Os04g19684, LOC_Os07g46380, LOC_Os01g15020, LOC_Os01g56780, LOC_Os02g26790, LOC_Os02g51730, LOC_Os01g71980, LOC_Os05g47580, LOC_Os01g63690, LOC_Os03g57349, LOC_Os01g09120, LOC_Os02g01170, LOC_Os03g06480, LOC_Os06g07560, LOC_Os01g09220, LOC_Os03g50325, LOC4334380, LOC4333025, LOC4345361, LOC_Os09g33860, LOC_Os02g51030, LOC_Os11g47820, LOC_Os08g22852,
LOC_Os09g15480, LOC_Os05g01280, LOC_Os01g63800, LOC_Os05g09490, LOC_Os02g56840, LOC_Os07g09680, LOC_Os11g44810, LOC_Os03g40670, LOC_Os05g03480, LOC_Os08g37370, LOC_Os12g37870, LOC_Os03g57990, LOC_Os07g03590, LOC_Os08g26870, LOC_Os05g05280, LOC_Os05g33880, LOC_Os08g44340, LOC_Os02g57400, LOC_Os11g11890, LOC_Os04g32950, LOC4351442, LOC_Os02g41954

Plant Ontology: PO:0006203
